Organism: Xenopus laevis
Source: Gene Ontology annotations
Aspect: biological process
Evidence codes: IDA direct assay; IMP mutant phenotype; ISS sequence or structural similarity

Genes annotated directly (3):
- sfrp5.L (secreted frizzled-related protein 5 L homeolog): acts upstream of or within, IMP PMID:18981481
- nav2.L (neuron navigator 2 L homeolog): acts upstream of or within, IMP PMID:38152138
- ern1.L (endoplasmic reticulum to nucleus signaling 1 L homeolog): acts upstream of or within, IDA PMID:24683410 | involved in, IDA PMID:24683410

Genes annotated directly: acts upstream of or within, ISS (4):
id2.L, id2.S, rbpms2.S, tcf21.L

GO term: embryonic digestive tract morphogenesis
The process in which the anatomical structures of the digestive tract are generated and organized during embryonic development. The digestive tract is the anatomical structure through which food passes and is processed.
Identifier: GO:0048557
Parent terms: is a embryonic organ morphogenesis; part of digestive tract morphogenesis; part of embryonic digestive tract development
